abnormal extraembryonic tissue physiology
Mus musculus, Mouse Genome Informatics, Mammalian Phenotype annotations of single-gene genotypes

any functional anomaly of the membranes involved with embryonic protection and nutrition

Identifier: MP:0004264
Parent terms: is a embryo phenotype
Child terms with annotated genes: abnormal extraembryonic endoderm formation (18); abnormal embryonic hematopoiesis (58); increased allantois apoptosis (6); abnormal vitelline vascular remodeling (61); delayed allantois development (5); abnormal extraembryonic mesoderm development (14); abnormal placenta physiology (197); abnormal trophectoderm cell proliferation (7); increased trophectoderm apoptosis (5); trophectoderm cell degeneration (2); abnormal amnion physiology (1); abnormal visceral yolk sac physiology (1)
Further genes annotated only to more specific terms: 324

Genes whose perturbation gives this phenotype (11):
- Zfp24 (zinc finger protein 24): Zfp24<tm1Jifu>/Zfp24<tm1Jifu> PMID:17064688
- Arc (activity regulated cytoskeletal-associated protein): Arc<tm1Amt>/Arc<tm1Amt> PMID:10727859
- Zfp568 (zinc finger protein 568): Zfp568<chato>/Zfp568<chato> PMID:21094155
- Fbxw11 (F-box and WD-40 domain protein 11): Fbxw11<tm1Nakay>/Fbxw11<tm1Nakay> PMID:26240281
- Chd4 (chromodomain helicase DNA binding protein 4): Chd4<Gt(RRO120)Byg>/Chd4<Gt(RRO120)Byg> PMID:26116663
- Sec23a (SEC23 homolog A, COPII coat complex component): Sec23a<Gt(RRE297)Byg>/Sec23a<Gt(RRE297)Byg> PMID:26494538
- Fbxl5 (F-box and leucine-rich repeat protein 5): Fbxl5<tm1Kei>/Fbxl5<tm1Kei> PMID:21907140
- Arl8b (ADP-ribosylation factor-like 8B): Arl8b<Gt(AK0793)Wtsi>/Arl8b<Gt(AK0793)Wtsi> PMID:28827407
- Xbp1 (X-box binding protein 1): Xbp1<tm1Tiw>/Xbp1<tm1Tiw> PMID:19805353
- Ern1 (endoplasmic reticulum to nucleus signalling 1): Ern1<tm1Tiw>/Ern1<tm1Tiw> PMID:19805353
- Krt8 (keratin 8): Krt8<tm1Rgo>/Krt8<tm1Rgo> PMID:12771125
